abnormal cranial blood vasculature morphology
Mus musculus, Mouse Genome Informatics, Mammalian Phenotype annotations of single-gene genotypes

any structural anomaly of blood vasculature that is part of a head

Identifier: MP:0014012
Synonyms: abnormal cranial blood vessel morphology
Parent terms: is a abnormal blood vessel morphology
Child terms with annotated genes: abnormal stapedial artery morphology (20); abnormal brain vasculature morphology (81)

Genes whose perturbation gives this phenotype (6):
- Col4a2 (collagen, type IV, alpha 2): Col4a2<em1(IMPC)Wtsi>/Col4a2<em1(IMPC)Wtsi>
- Commd9 (COMM domain containing 9): Commd9<Gt(AQ0362)Wtsi>/Commd9<Gt(AQ0362)Wtsi> PMID:26553930
- Hacd2 (3-hydroxyacyl-CoA dehydratase 2): Hacd2<tm1b(EUCOMM)Hmgu>/Hacd2<tm1b(EUCOMM)Hmgu> PMID:36693621
- Mapk14 (mitogen-activated protein kinase 14): Mapk14<tm1Nbr>/Mapk14<tm1Nbr> PMID:10949032
- Rpgrip1l (Rpgrip1-like): Rpgrip1l<tm1a(EUCOMM)Wtsi>/Rpgrip1l<tm1a(EUCOMM)Wtsi>
- Zeb1 (zinc finger E-box binding homeobox 1): Zeb1<tm1.2Mpst>/Zeb1<tm1.2Mpst> PMID:28176446

Further genes annotated to more specific terms (91):
Pthlh, En1, Ccdc134, Cc2d1a, Atg16l1, Pros1, Rala, Psen1, b2b3121.2Clo, Arap3, Brd2, Slc25a20, Polb, Celf4, Sufu, B9d2, Adcy9, Prmt7, Tcf7l2, Ndp, Arid1b, Flnb, Lif, Dlx2, Hoxa2,
Kifbp, H13, Ltap1, Otulin, Ndufs4, Pik3ca, Rsph9, Myh9, Rapgef1, Nsun2, Traf6, Setd5, Nrp1, Morc2a, Adamts3, Tulp4, Unk, Adam17, Mmp25, Gm5544, Adgra2, Smg9, Tnfrsf21, Crim1, Pkd1,
Pten, Kidins220, Fbxw7, Actn4, anx, Dhx35, Pth1r, Trappc9, Pierce1, Aggf1, Pax8, Enpp1, 1700067K01Rik, Nxn, Clec1b, Mybphl, Cyp11a1, Itgb8, Fzd4, Flvcr2, Cav1, Gas2l2, Dlx1, Vegfa, Ccm2,
Dlx5, Pdzk1, Amot, Syk, Six1, Psph, Mrtfb, Auts2, Wnk1, Cmip, Prrc2b, Llgl1, Chst11, b2b3121Clo, Trim45, Sh3pxd2a
